Gene list: styrene oxide
Species: Homo sapiens
Database: Harmonizome dataset CTD Gene-Chemical Interactions
Description: An epoxide of styrene. (Chemical Entities of Biological Interest Ontology, CHEBI_17907)
Link: http://ctdbase.org/detail.go?type=chem&acc=C013690
Set type: chemical
Association: gene-chemical associations by manual literature curation
Measurement: association by literature curation

Genes (29):
- ALB (albumin)
- BAX (BCL2 associated X, apoptosis regulator)
- BCL2 (BCL2 apoptosis regulator)
- BCL2L1 (BCL2 like 1)
- CASP3 (caspase 3)
- CHEK1 (checkpoint kinase 1)
- CYP1A1 (cytochrome P450 family 1 subfamily A member 1)
- EPHX1 (epoxide hydrolase 1)
- FOSL1 (FOS like 1, AP-1 transcription factor subunit)
- GSTM1 (glutathione S-transferase mu 1)
- GSTM2 (glutathione S-transferase mu 2)
- GSTT1 (glutathione S-transferase theta 1)
- HBB (hemoglobin subunit beta)
- HELLS (helicase, lymphoid specific)
- HMOX1 (heme oxygenase 1)
- IL33R (interleukin 33 receptor)
- MCM3 (minichromosome maintenance complex component 3)
- MYC (MYC proto-oncogene, bHLH transcription factor)
- ORM1 (orosomucoid 1)
- PARP1 (poly(ADP-ribose) polymerase 1)
- PHEX (phosphate regulating endopeptidase X-linked)
- POR (cytochrome p450 oxidoreductase)
- RAC1 (Rac family small GTPase 1)
- SCGB1A1 (secretoglobin family 1A member 1)
- SPTAN1 (spectrin alpha, non-erythrocytic 1)
- SYP (synaptophysin)
- TGFB2 (transforming growth factor beta 2)
- TGFBR3 (transforming growth factor beta receptor 3)
- XRCC1 (X-ray repair cross complementing 1)
